# monoatomic ion transmembrane transporter activity

Organism: Candida dubliniensis CD36
Source: Gene Ontology annotations
Aspect: molecular function
Evidence codes: IEA electronic annotation

Enables the transfer of an ion from one side of a membrane to the other.

Genes annotated directly (1):
- CD36_08930 (uncharacterized protein): enables, IEA

Further genes annotated to more specific terms (62):
CD36_16990, ATP4, CD36_12320, YVC1, CD36_81460, CD36_41000, CD36_08890, CD36_24640, FLC2, VMA4, CUP5, CD36_46230, FESUR1, ALR1, CD36_35150, HAK1, FTR1, ENA2, CD36_16960, MRS2, CD36_19320, CD36_80360, ZRT2, SPO75, CD36_17110,
CCH1, ZRT101, CD36_04710, VMA5, CD36_40390, ATP20, CD36_35550, CD36_31720, VMA7, ATP18, STV1, GEF2, CD36_63930, CD36_05870, VMA11, MNR2, CD36_28410, FTH2, FTH1, SMF12, CRP1, CD36_08120, ATP7, ALI1, SMF3,
CD36_10080, VCX1, CD36_64780, TRK1, VMA10, CD36_12830, ENA21, NDH51, PHM7, VMA13, FTR2, CD36_86680

Identifier: GO:0015075
Synonyms: ion transporter activity
Parent terms: is a transmembrane transporter activity
Child terms with annotated genes: monoatomic ion channel activity (10); monoatomic cation transmembrane transporter activity (58); monoatomic anion transmembrane transporter activity (3); active monoatomic ion transmembrane transporter activity (20)
